Gene list: Abnormality of the hair
Species: Homo sapiens
Database: Enrichr library DisGeNET
Set type: genes associated with a disease
Resource: https://www.disgenet.org

Genes (36):
ACD, ACSL4, AMMECR1, ANTXR2, ATM, ATP2A2, BAP1, CDK4, CDKN2A, CDKN2B, CDKN2D, DLX3, DSG1, DSP, ERCC6, FLCN, FOXL2, FREM1, HPS1, KCNE5, KRT1, LHCGR, MC1R, MGMT, MITF,
NOTCH3, PDGFRB, POT1, RMRP, SLC24A5, SMOC1, SRD5A2, STAT3, TERF2IP, TERT, WRN
